Organism: Homo sapiens
Source: Alliance of Genome Resources disease annotations
Evidence codes: IAGP association of genotype and phenotype; IEA electronic annotation

Associated genes (2):
- IL12B (interleukin 12B): implicated, IAGP PMID:9854038
- TLR5 (toll like receptor 5): marker via orthology, IEA based on Tlr5 (Rno)

Further genes annotated to more specific terms (5):
CFTR, HLA-DQB1, HLA-DRB1, LTA, TNF

Disease: salmonellosis
A primary bacterial infectious disease caused by the bacteria of the genus Salmonella. It has symptoms diarrhea, fever, vomiting, and abdominal cramps 12 to 72 hours after infection. In most cases, the illness lasts four to seven days, and most people recover without treatment.
Identifier: DOID:0060859
Synonyms: salmonella infection; salmonella infections
Parent terms: is a primary bacterial infectious disease; is a Enterobacteriaceae Infections
Child terms with annotated genes: typhoid fever (5)
